Phenotype: abnormal microtubule organizing center morphology
Species: Mus musculus
Database: Mouse Genome Informatics, Mammalian Phenotype annotations of single-gene genotypes
Description: any anomaly of the intracellular structure that can catalyze gamma-tubulin-dependent microtubule nucleation and that can anchor microtubules by interacting with their minus ends, plus ends or sides
Identifier: MP:0030942
Synonyms: abnormal microtubule organising centre morphology; abnormal MTOC morphology
Parent terms: is a abnormal microtubule cytoskeleton morphology
Child terms with annotated genes: abnormal centrosome morphology (18)

Genes whose perturbation gives this phenotype (3):
- Cav1 (caveolin 1, caveolae protein): Cav1<tm1Mls>/Cav1<tm1Mls> PMID:17517963
- Cdk5rap2 (CDK5 regulatory subunit associated protein 2): Cdk5rap2<Gt(RRF465)Byg>/Cdk5rap2<Gt(RRF465)Byg> PMID:20627074
- Cetn1 (centrin 1): Cetn1<tm1.1Wbae>/Cetn1<tm1.1Wbae> PMID:23641067

Further genes annotated to more specific terms (17):
- Map9 (microtubule-associated protein 9)
- Cobl (cordon-bleu WH2 repeat)
- Klf14 (Kruppel-like transcription factor 14)
- Cpap (centrosome assembly and centriole elongation protein)
- Tmem67 (transmembrane protein 67)
- 2700049A03Rik (RIKEN cDNA 2700049A03 gene)
- Cep152 (centrosomal protein 152)
- Dido1 (death inducer-obliterator 1)
- Btrc (beta-transducin repeat containing protein)
- Cep250 (centrosomal protein 250)
- Chordc1 (cysteine and histidine rich domain containing 1)
- Gadd45a (growth arrest and DNA-damage-inducible 45 alpha)
- Brca1 (breast cancer 1, early onset)
- Lats1 (large tumor suppressor)
- Lats2 (large tumor suppressor 2)
- Cdc25a (cell division cycle 25A)
- Cep135 (centrosomal protein 135)
